GO term: regulation of attachment of mitotic spindle microtubules to kinetochore
Species: Caenorhabditis elegans
Database: Gene Ontology annotations
Description: Any process that modulates the frequency, rate or extent of attachment of spindle microtubules to kinetochore involved in mitotic sister chromatid segregation.
Identifier: GO:1902423
Synonyms: regulation of attachment of spindle microtubules to kinetochore involved in mitosis; regulation of attachment of spindle microtubules to kinetochore involved in mitotic sister chromatid segregation; regulation of attachment of spindle microtubules to mitotic chromosome; regulation of mitotic attachment of spindle microtubules to kinetochore
Parent terms: is a regulation of mitotic sister chromatid segregation; is a regulation of attachment of spindle microtubules to kinetochore; is a regulation of metaphase plate congression
Regulates: regulates attachment of mitotic spindle microtubules to kinetochore
Aspect: biological process
Evidence codes: IMP mutant phenotype

Genes annotated directly (2):
- spdl-1 (Spindly-like protein spdl-1): involved in, IMP PMID:24231804
- rod-1 (Kinetochore-associated protein rod-1): involved in, IMP PMID:24231804
